TG(14:1(9Z)/18:4(6Z,9Z,12Z,15Z)/22:2(13Z,16Z))
Homo sapiens, Harmonizome dataset HMDB Metabolites of Enzymes

Link: http://www.hmdb.ca/metabolites/HMDB48289
Set type: metabolite
Association: protein-metabolite associations by manual literature curation
Measurement: association by literature curation

Genes (34):
APOA1 APOA4 APOA5 APOB APOC3 APOE CD36 CEL CES1 CETP CPT1A CPT1B CPT2 DGAT1 DGAT2 LIPA LIPC LIPE LIPF LIPG LPL MGLL MOGAT1 MOGAT2 MOGAT3
MTTP P4HB PLB1 PNLIP PNLIPRP1 PNLIPRP2 PNPLA3 PNPLA4 SLC27A1
